retraction
Homo sapiens, Harmonizome dataset GeneRIF Biological Term Annotations

Set type: biological term
Association: gene-biological term associations from literature-supported statements describing functions of genes
Measurement: association by literature curation

Genes (52):
- ADAM17 (ADAM metallopeptidase domain 17)
- SALL4 (spalt like transcription factor 4)
- GSK3B (glycogen synthase kinase 3 beta)
- ADORA2A (adenosine A2a receptor)
- ARHGEF18 (Rho/Rac guanine nucleotide exchange factor 18)
- ADAMTS2 (ADAM metallopeptidase with thrombospondin type 1 motif 2)
- ABCC1 (ATP binding cassette subfamily C member 1 (ABCC1 blood group))
- CBL (Cbl proto-oncogene)
- RHOD (ras homolog family member D)
- FGG (fibrinogen gamma chain)
- TIMP3 (TIMP metallopeptidase inhibitor 3)
- MMP14 (matrix metallopeptidase 14)
- BDNF (brain derived neurotrophic factor)
- PTPRN2 (protein tyrosine phosphatase receptor type N2)
- PRKCB (protein kinase C beta)
- ITGB2 (integrin subunit beta 2)
- RAC1 (Rac family small GTPase 1)
- CRK (CRK proto-oncogene, adaptor protein)
- CHN1 (chimerin 1)
- GJA4 (gap junction protein alpha 4)
- ITGB3 (integrin subunit beta 3)
- CDC42 (cell division cycle 42)
- GLO1 (glyoxalase I)
- RAP1A (RAP1A, member of RAS oncogene family)
- HTT (huntingtin)
- MUC1 (mucin 1, cell surface associated)
- VEGFA (vascular endothelial growth factor A)
- ERBB2 (erb-b2 receptor tyrosine kinase 2)
- MUC16 (mucin 16, cell surface associated)
- ITGB4 (integrin subunit beta 4)
- GP1BA (glycoprotein Ib platelet subunit alpha)
- KIF1C (kinesin family member 1C)
- ITGA2B (integrin subunit alpha 2b)
- ROCK1 (Rho associated coiled-coil containing protein kinase 1)
- PPP1R14B (protein phosphatase 1 regulatory inhibitor subunit 14B)
- MAPT (microtubule associated protein tau)
- GAS6 (growth arrest specific 6)
- PRKAA2 (protein kinase AMP-activated catalytic subunit alpha 2)
- DSG3 (desmoglein 3)
- CD44 (CD44 molecule (IN blood group))
- ABL1 (ABL proto-oncogene 1, non-receptor tyrosine kinase)
- P2RY12 (purinergic receptor P2Y12)
- HOXA1 (homeobox A1)
- DPYSL2 (dihydropyrimidinase like 2)
- CTTN (cortactin)
- CDK5 (cyclin dependent kinase 5)
- RHOA (ras homolog family member A)
- HIF1A (hypoxia inducible factor 1 subunit alpha)
- DBN1 (drebrin 1)
- LRRK2 (leucine rich repeat kinase 2)
- MAPK1 (mitogen-activated protein kinase 1)
- PIP5K1C (phosphatidylinositol-4-phosphate 5-kinase type 1 gamma)
